# DNA replication checkpoint signaling

Organism: Aspergillus nidulans FGSC A4
Source: Gene Ontology annotations
Aspect: biological process
Evidence codes: IBA biological aspect of ancestor; IEA electronic annotation

A signal transduction process that contributes to a DNA replication checkpoint, that prevents the initiation of nuclear division until DNA replication is complete, thereby ensuring that progeny inherit a full complement of the genome.

Genes annotated directly (1):
- tof1 (putative DNA repair protein (Tof1)): involved in, IBA

Genes annotated directly: involved in, IEA (5):
- ccr4
- ANIA_06977 (Chromosome segregation in meiosis protein 3)
- ANIA_03450 (serine/threonine protein kinase CDC7)
- bimG
- ANIA_02969 (replication factor C subunit 2)

Further genes annotated to more specific terms (5):
- ANIA_01759 (uncharacterized protein)
- ANIA_04571 (uncharacterized protein)
- ANIA_06616 (protein nuvG)
- ANIA_06896 (BRCT domain protein)
- ANIA_08876 (putative cell cycle checkpoint protein Rad17)

Identifier: GO:0000076
Synonyms: DNA replication checkpoint; signal transduction involved in DNA replication checkpoint
Parent terms: is a DNA integrity checkpoint signaling
Child terms with annotated genes: mitotic DNA replication checkpoint signaling (7)
